Curated Gene Ontology annotations of one organism
Evidence codes: ISS sequence or structural similarity

Gram-negative-bacterium-type cell outer membrane assembly (biological process, GO:0043165)
- tamL (Translocation and assembly module subunit TamL): involved in, ISS

cell outer membrane (cellular component, GO:0009279)
- tamL: located in, ISS

Organism: Capnocytophaga canimorsus Cc5
